Organism: Homo sapiens
Source: miEAA, NPInter precursor

microRNAs (1):
- hsa-mir-191

microRNA set: AC098826.5
